Organism: Homo sapiens
Source: RegNetwork

Targets (4):
MBD3 PAK4 KAT2B MBD2

Regulator: GATAD2A (GATA zinc finger domain containing 2A)
